Organism: Homo sapiens
Source: Enrichr library Rummagene signatures
Set type: gene sets mined from supplementary tables of open-access papers
Resource: https://rummagene.com/

Labelled up (575):
ABHD11, ADAMTSL2, ADAR, ADGRA2, AEBP1, AGO1, AKAP11, ALDH9A1, ALG13, AMPH, AMZ2, ANAPC13, ANKMY2, ANKRD34C, ANO1, ANP32A, ANP32CP, ANTXR1, ANXA4, ANXA7, AOC3, AP3M2, APLNR, APLP1, APLP2,
APOBEC3B, APOBEC3D, APOBEC3F, APOBEC3G, APOBEC3H, ARHGAP1, ARHGAP17, ARHGEF3, ARMCX1, ARMCX2, ARMCX6, ASB7, ASPN, ATP8B2, ATRAID, ATXN10, AUTS2, BAZ2B, BBOF1, BDH2, BGN, BHLHE41, BMP6, BNC2, BPHL,
BRD3, BTD, CA3, CACNA2D2, CAMK2G, CAMKK2, CAMLG, CAND2, CASP1, CAT, CAVIN1, CBY1, CCDC90B, CCL5, CCNG2, CCNI, CCR10, CCS, CD83, CDC50B, CDKN1B, CENPA, CETN2, CETN3, CFAP20,
CFH, CFI, CHD3, CHKB, CHMP5, CHN1, CIDEB, CILP, CIRBP, CLBA1, CLEC11A, CLK2, CLSTN1, CNNM4, COG4, COL10A1, COL14A1, COL15A1, COL16A1, COL1A1, COL1A2, COL3A1, COL5A1, COL5A2, COL8A1,
COL8A2, COLGALT2, COLQ, COMMD8, COMP, COPS7B, COPZ2, CP, CPE, CPQ, CRABP2, CRHBP, CRY2, CRYM, CSTPP1, CTC1, CTF1, CTSF, CTSK, CTSO, CUX1, CX3CL1, CXCL12, CXCL14, CYP11A1,
CYP27A1, CYP2J2, CYP46A1, DACT1, DCTN6, DDAH2, DDB2, DDHD2, DDIT3, DDX60, DELE1, DET1, DHRS1, DHRS11, DHX40, DKK2, DLG4, DOC2A, DOCK1, DPT, DPYSL3, DTX4, DUSP26, DYNC1H1, DYNC2LI1,
DYRK1B, EAPP, ECM2, EDNRA, EEIG1, EFCC1, EFEMP1, EFEMP2, EGR1, EGR2, EHD3, ENO2, ENPP2, EPHA3, EPHX2, ERCC5, ERLIN2, ESR1, ETV4, EVL, EXOC7, EXT1, F10, F2R, FAM110B,
FAM117A, FANCL, FAP, FAT1, FBLN1, FBXL2, FCER1A, FDFT1, FERMT1, FEZ1, FGF1, FGF14, FGGY, FMOD, FRMD4B, FRZB, FSCN1, FUT8, FYN, FZD1, FZD7, GAB2, GAB4, GABARAPL2, GALNT11,
GATA6, GATM, GDF10, GEMIN8, GFAP, GHR, GLOD4, GLT8D2, GNA14, GNB5, GOLGA3, GON4L, GPRASP1, GRN, GSDME, GSTM1, GSTM5, GTF2E1, GUCY1B1, H2AC4, H2AC8, HAPLN1, HARS2, HBB, HBD,
HDAC9, HEATR6, HEG1, HEMK1, HERC6, HEXA, HLTF, HMGB2, HMGB3, HMGCL, HMGN1, HMGN2, HPGDS, HPRT1, HSPA2, HTR2B, HTRA1, IFI44, IFI44L, IFIT3, IGF1, IGFBP7, IK, IL33, INTS14,
IRF2, IRF2BP1, ITFG1, ITGAX, ITGB5, ITGBL1, ITIH5, JAK2, JAM3, KAT7, KAZALD1, KCNA5, KCNN3, KCNS3, KDELR3, KDM3B, KHDRBS1, KIF13B, KIF3C, LAMA4, LAMB2, LAPTM4B, LEPROTL1, LETMD1, LGI2,
LIMA1, LOXL1, LRRC17, LTBP2, LTBP3, LUM, LYRM9, MAD2L1, MAGED2, MAGEH1, MAN1B1, MAN1C1, MAP1A, MAP2K5, MC1R, MDFIC, MEOX2, MFAP4, MICOS10-NBL1, MID1, MKRN1, MKRN4P, MME, MN1, MNS1,
MOAP1, MOXD1, MPV17, MRC2, MX1, MX2, MXRA7, MYBL1, MYH10, MYO1D, MYOC, MYOF, MYOZ1, NACA, NAP1L3, NAP1L4, NBL1, NCDN, NDFIP1, NDN, NECAB3, NEK3, NENF, NES, NFASC,
NFYC, NID2, NOX4, NPPA, NPR3, NR0B2, NRIP2, NRXN2, NSG2, NT5E, NUP62CL, NXPH3, NYNRIN, OAT, ODC1, OGDHL, OLFML1, OLFML2A, OLFML2B, OLFML3, OMD, ORAI3, ORC3, OS9, OSBPL2,
OSGIN2, P3H2, P3H3, P4HTM, PAFAH1B2, PAFAH2, PAK4, PAM, PAMR1, PARN, PBLD, PCCB, PCOLCE2, PCSK5, PCYOX1L, PDGFC, PDGFD, PDGFRL, PDLIM3, PELP1, PENK, PER2, PEX12, PGAM1, PGAM4,
PGAP3, PGAP4, PGBD5, PHLDA1, PIGK, PIK3C2B, PIK3IP1, PIN1, PIP4K2B, PKD2, PKIG, PLAGL1, PLBD1, PLCE1, PLEKHA6, PLEKHB1, PLPPR4, PLS3, PLSCR4, PLXDC1, PMM1, PMS1, PNMA1, PNRC2, POGZ,
POLR2A, POLR2G, POP5, POSTN, PPCS, PPDPF, PPP1R3C, PPP3CB, PPT1, PRCP, PRMT2, PROM1, PTGIS, PTN, PTPRA, PTPRN2, QPCT, R3HDM2, RAB11B, RAB40A, RAB40AL, RAB40B, RABGAP1L, RABL3, RAMP2,
RARRES2, RASL11B, RDH11, RECK, REM1, RERGL, RFX5, RGL1, RGS11, RGS3, RGS4, RIN2, RNF2, RNMT, RPRD2, RSAD2, RTF2, RUNX3, RUSF1, S100PBP, SARM1, SCARA3, SCG5, SCRG1, SCRN1,
SCUBE2, SEC31A, SELP, SEMA3G, SERPINE2, SERPINI1, SETD3, SFRP4, SGCE, SGCG, SGSM2, SH3YL1, SIPA1L1, SKP1, SLC16A2, SLC16A4, SLC2A10, SLC30A1, SLC35A5, SLC6A1, SLC9A1, SLIT3, SMAD7, SNCA, SNCAIP,
SOD3, SOX13, SOX4, SPACA9, SPAG16, SPARC, SPINT2, SPTAN1, SRBD1, SRPK3, SSPN, SSUH2, ST8SIA5, STAT4, STAU1, STEEP1, STK38L, SULF1, SULT1A1, SULT1A2, SULT1A3, SULT1A4, SVEP1, SVIL, SYCE1L,
SYNPO2L, TAPBP, TBC1D2B, TCEA2, TCF12, TCF7L1, TDRD7, TENM4, TERF2IP, TFF3, TGFBI, THAP12, THBS2, THBS3, THBS4, THY1, THYN1, TLE4, TM7SF2, TMC6, TMEM131L, TMEM140, TMEM231, TMEM242, TMEM80,
TNMD, TPGS2, TPM3, TRAF5, TRANK1, TRIL, TRIM26, TRMT5, TRPC1, TRRAP, TSEN34, TSPAN9, TTC23, TTC9, TUBA1A, UBB, UBE2L6, UCHL1, UFSP2, UNC5B, USP22, VAMP3, VASH1, VAV2, VCAN,
VEGFC, VGLL4, VIPAS39, VPS11, VPS35, VPS35L, VPS8, VSNL1, WDR48, WLS, XPC, YEATS2, YPEL1, YY1AP1, ZBTB22, ZC2HC1A, ZC3H4, ZDHHC14, ZEB2, ZMAT3, ZNF212, ZNF329, ZNF365, ZNF423, ZNF516

Gene set: PMC7336680-12872 2020 1596 MOESM1 ESM.xlsx-Up-Symbol
Study: PMC7336680
